primary autosomal recessive microcephaly 4
Homo sapiens, Alliance of Genome Resources disease annotations

A primary autosomal recessive microcephaly that has material basis in homozygous or compound heterozygous mutation in the KNL1 gene on chromosome 15q15.

Identifier: DOID:0070291
Synonyms: CASC5 & KNL1-RELATED DISORDERS; MCPH4
Parent terms: is a autosomal recessive primary microcephaly
Evidence codes: IAGP association of genotype and phenotype

Associated genes (1):
- KNL1 (kinetochore scaffold 1): implicated, IAGP
